MYB66 (AT5G14750)
Arabidopsis thaliana, AGRIS AtRegNet

Unconfirmed direct targets, activated, PMID 15795220 (2):
- CPC (Homeodomain-like superfamily protein)
- GL2 (HD-ZIP IV family of homeobox-leucine zipper protein with lipid-binding START domain-containing protein)
